EPHA5 human kinase ARCHS4 coexpression
Homo sapiens, Enrichr library ARCHS4 Kinases Coexp

Set type: genes whose expression correlates most with the named gene across public RNA-seq samples
Resource: http://amp.pharm.mssm.edu/archs4

Genes (299):
FAM110B, SOX5, PPP2R3A, ADGRL3, CAMSAP2, LRRC49, ATCAY, CLASP2, SLITRK1, ZNF286B, DLGAP1, VSTM2A, SGIP1, TENM4, HECTD2, STH, DLX5, DPY19L2P1, ZNF250, STMN2, CTD-2561J22.3, TCF4, FNBP1L, PTBP2, FOXG1,
NYAP2, FER, MARK1, ST6GAL2, PTPRO, UNC5D, SETP11, BCL11B, HOXD1, UBXN2B, CEP170, CXADR, SH3GL2, CDK5R1, LRP12, SCN2A, C18orf32, ACTL6B, KIF3A, MEF2C, PTPRD, ANKRD36, PHACTR3, TUBB2B, TUBB2A,
BHLHE22, ST8SIA2, DAAM1, APBA1, FAT3, ZNF91, CLASP1, FLRT1, VN1R76P, PAK5, ANO4, CCDC184, GABRA2, GAP43, FGF13, BMERB1, PPP2R2B, SRGAP1, PIK3R3, PBX1, RP3-403A15.5, EFR3B, SLC4A10, SOSTDC1, PDZRN4,
KIFAP3, SCN3A, PXYLP1, TTC3, NCAM1, ANK3, SIX1, FUT9, BTBD8, DPYSL2, KIDINS220, MEOX2, RP11-104C4.6, OBSCN-AS1, KIF21A, CPT1C, NFIA, FBXL2, ZEB2, NOL4L, LZTS1, GRIA1, GARNL3, NLGN1, SYT1,
GRIN2B, CRMP1, SS18L1, LRRC7, CTNNA2, DLGAP2, TMTC2, TMEM270, NTRK3, LRP1B, WDR47, RTN1, GDAP1, DPP10, BMPR2, SEZ6, ASB4, SHTN1, MARCHF6, FGF12, RUFY3, CDH7, RP11-382A20.3, PAK3, SOX11,
APC, ZFP37, TMC2, PNMA5, CALM2, KIF3C, NOL4, CCSAP, BCL11A, PAPSS1, CACNA1G, PGM2L1, DLG2, AKAP7, AC159540.14, HOXD10, ELMOD1, GNAO1, AUTS2, ZNF385D, GPR137C, ATL1, RORB, RP11-453E17.4, RP11-212F11.1,
LMO3, SLC6A15, AP3B2, TUBA1A, AMER2, KAT6B, CYRIA, KIAA1549, FZD1, NTM, RBFOX2, ZBTB18, SOX4, SYT4, EMILIN3, REEP1, DYNC1I1, PKIA, CHL1, ACVR2A, NUDT3, JAKMIP2, ATAT1, AKAP9, TRIM2,
KIAA0408, SEPTIN3, COL28A1, LHFPL3, CUX2, PJA1, CADM2, ZC2HC1A, DNM3, SNAP91, FXYD6, RUFY2, ELAVL2, USP3, SRRM4, ANKS1B, MAGI2, AC000041.10, MAPT, RLF, HCRTR2, PPFIA2, GRIK3, CEP15, NREP,
RP11-63K6.1, SH2D6, MAP1B, ZNF300, ASXL3, MLLT11, CSRNP3, KALRN, DCX, ZPBP2, DKK2, PABPC1P11, MYT1L, MAPK10, GNG2, KHDRBS2, CDC50B, ST18, RASGEF1B, KCNH8, SRGAP3, MAP2, TMOD2, STMN1, PGAP1,
ZNF286A, ATP8A2, ANKRD36C, POU3F2, PCLO, CNKSR2, GUCY1A2, KCNH7, SSBP2, ABI2, GRIA3, DCLK1, SLC44A5, ANKRD12, HSDL1, RUNX1T1, MAPK8, NEUROD6, TP53BP1, HSPA12A, LRRTM2, CACNB4, TULP4, NRXN3, PLXNA2,
SCN3B, C3orf70, NR2F1, ENC1, LSAMP, TTLL7, FEZ1, RP11-397G17.1, DPYSL5, NSG2, RP11-306K13.1, LRP8, SATB2, RIMKLB, FAXC, THAP12P9, CNTNAP2, LONRF2, AKT3, MPPED1, CCDC88A, R3HDM1, GRM7, KIF1B, ADD2,
KCNQ3, PLPPR4, POU3F3, CAMKV, ENPP6, KCNJ6, PLXNA4, MYEF2, NELL1, DLX1, ST8SIA5, SERINC1, AC009336.19, NFIB, ZNF583, NBEA, SP9, GRIA2, PFN2, CTTNBP2, SLC24A2, ANK2, TUB, ZNF532
